mRNA 3'-UTR binding
Bos taurus, Gene Ontology annotations

Binding to a 3' untranslated region of an mRNA molecule.

Identifier: GO:0003730
Synonyms: mRNA 3' UTR binding
Parent terms: is a mRNA binding
Child terms with annotated genes: mRNA 3'-UTR AU-rich region binding (18)
Aspect: molecular function
Evidence codes: IBA biological aspect of ancestor; IEA electronic annotation; ISS sequence or structural similarity

Genes annotated directly (10):
- RBM4 (RNA binding motif protein 4): enables, ISS; IEA
- HNRNPA2B1 (heterogeneous nuclear ribonucleoprotein A2/B1): enables, ISS; IBA
- NICOL1 (NELL2 interacting cell ontogeny regulator 1): enables, ISS
- ANGEL2 (angel homolog 2): enables, IEA; IBA
- PCBP1 (poly(rC) binding protein 1): enables, ISS
- ZFP36 (ZFP36 ring finger protein): enables, IEA; ISS
- TUT1 (terminal uridylyl transferase 1, U6 snRNA-specific): enables, ISS
- DHX36 (DEAH-box helicase 36): enables, ISS; IEA
- ZAR1L (zygote arrest 1 like): enables, IBA; ISS
- ZC3H12A (zinc finger CCCH-type containing 12A): enables, ISS; IEA

Genes annotated directly: enables, IEA (28):
- A0AAF6DM04
- BTG4 (BTG anti-proliferation factor 4)
- CARHSP1 (calcium regulated heat stable protein 1)
- CCT5 (chaperonin containing TCP1 subunit 5)
- CPEB1 (cytoplasmic polyadenylation element binding protein 1)
- CPEB2 (cytoplasmic polyadenylation element binding protein 2)
- CPEB3 (cytoplasmic polyadenylation element binding protein 3)
- CPEB4 (cytoplasmic polyadenylation element binding protein 4)
- DAZL (deleted in azoospermia like)
- DDX5 (DEAD-box helicase 5)
- DND1 (DND microRNA-mediated repression inhibitor 1)
- ELAVL1 (ELAV like RNA binding protein 1)
- ELAVL4 (ELAV like RNA binding protein 4)
- FMR1 (Fragile X messenger ribonucleoprotein 1)
- FUS (FUS RNA binding protein)
- IGF2BP2 (insulin like growth factor 2 mRNA binding protein 2)
- IGF2BP3 (insulin like growth factor 2 mRNA binding protein 3)
- LARP1 (La ribonucleoprotein 1, translational regulator)
- LARP4 (La ribonucleoprotein 4)
- PUM2 (pumilio RNA binding family member 2)
- RBM47 (RNA binding motif protein 47)
- RC3H1 (ring finger and CCCH-type domains 1)
- RNF40 (ring finger protein 40)
- RSL1D1 (ribosomal L1 domain containing 1)
- TAF15 (TATA-box binding protein associated factor 15)
- TARDBP (TAR DNA binding protein)
- TIA1 (TIA1 cytotoxic granule associated RNA binding protein)
- TIAL1 (TIA1 cytotoxic granule associated RNA binding protein like 1)

Genes annotated directly: enables, IBA (22):
KHSRP, RBMS3, PABPC5, LOC781499, LOC100848353, SLIRP, DAZAP1, F1N235, LOC785761, LOC614922, RBMS1, PABPC4L, LOC538435, A0A3Q1MGV5, RBM38, A0A3Q1MD54, FXR2, RBMS2, SECISBP2L, RBM44, ANGEL1, HNRNPA1

Genes annotated directly: enables, IBA; IEA (7):
CRYZ, FXR1, GEMIN5, IGF2BP1, LARP4B, PABPC1, PUM1

Further genes annotated to more specific terms (11):
- AGO2 (argonaute RISC catalytic component 2)
- APOBEC1 (apolipoprotein B mRNA editing enzyme catalytic subunit 1)
- ARID5A (AT-rich interaction domain 5A)
- EXOSC4 (exosome component 4)
- EXOSC8 (exosome component 8)
- EXOSC9 (exosome component 9)
- ILF3 (interleukin enhancer binding factor 3)
- MEX3D (mex-3 RNA binding family member D)
- NUDT21 (nudix hydrolase 21)
- ZFP36L1 (ZFP36 ring finger protein like 1)
- ZFP36L2 (ZFP36 ring finger protein like 2)
